Organism: Mus musculus
Source: MSigDB 2026.2.Mm, GO biological process

Members (13):
- Ppp1ca (protein phosphatase 1 catalytic subunit alpha)
- Prr3 (proline-rich polypeptide 3)
- Maz (MYC-associated zinc finger protein (purine-binding transcription factor))
- Setx (senataxin)
- Ppp1r10 (protein phosphatase 1, regulatory subunit 10)
- Zgrf1 (zinc finger, GRF-type containing 1)
- Pcf11 (PCF11 cleavage and polyadenylation factor subunit)
- Scaf8 (SR-related CTD-associated factor 8)
- Scaf4 (SR-related CTD-associated factor 4)
- Xrn2 (5'-3' exoribonuclease 2)
- Polr2a (polymerase (RNA) II (DNA directed) polypeptide A)
- Ssu72 (Ssu72 RNA polymerase II CTD phosphatase homolog (yeast))
- Wnk1 (WNK lysine deficient protein kinase 1)

Gene set: GOBP_TERMINATION_OF_RNA_POLYMERASE_II_TRANSCRIPTION
termination of RNA polymerase II transcription
Exact source: GO:0006369
